# AP-1 adaptor complex binding

Organism: Sus scrofa
Source: Gene Ontology annotations
Aspect: molecular function
Evidence codes: IBA biological aspect of ancestor; IEA electronic annotation

Binding to an AP-1 adaptor complex. The AP-1 adaptor complex is a heterotetrameric AP-type membrane coat adaptor complex that consists of beta1, gamma, mu1 and sigma1 subunits and links clathrin to the membrane surface of a vesicle. In at least humans, the AP-1 complex can be heterogeneric due to the existence of multiple subunit isoforms encoded by different genes (gamma1 and gamma2, mu1A and mu1B, and sigma1A, sigma1B and sigma1C).

Genes annotated directly (1):
- AP1AR (adaptor related protein complex 1 associated regulatory protein): enables, IEA; IBA

Genes annotated directly: enables, IEA (4):
LDLRAP1, RAB32, SIDT2, RAB38

Identifier: GO:0035650
Parent terms: is a protein-containing complex binding
